Phenotype: cell cycle progression: increased duration
Species: Saccharomyces cerevisiae S288C
Database: Saccharomyces Genome Database phenotype annotations
Description: Progression of cells through the mitotic cell cycle.

Genes whose perturbation gives this phenotype (4):
- CLB2 (B-type cyclin CLB2): unspecified, classical genetics, increase in the duration (5.27 minutes) of the budding phase of the cell cycle PMID:41298462
- SHE2 (She2p): null, classical genetics, small increase in the duration of the budding phase of the cell cycle PMID:41298462
- SHE3 (She3p): null, classical genetics, small increase in the duration of the budding phase of the cell cycle PMID:41298462
- WHI5 (transcriptional repressor WHI5): overexpression, classical genetics, mutant daughter cells with (one or) two copies of whi5-12Ala (Whi5-ΔCdk1), introduced to compensate  PMID:38749424
